Organism: Homo sapiens
Source: Harmonizome dataset DisGeNET Gene-Disease Associations
Set type: disease
Association: gene-disease associations curated from genetic association studies
Measurement: genetic association by data aggregation from genome-wide association and other genetic association studies

Genes (7):
BAP1, CCN2, CD47, DES, FGF2, MCAM, PAX2

Gene set: Diffuse Malignant Mesothelioma
Link: https://www.disgenet.org/browser/0/1/0/C0392400
